Organism: Drosophila melanogaster
Source: TransmiR v3, ChIP-seq

Level 1: binding at a predicted promoter (30):
dme-mir-973, dme-mir-4968, dme-mir-10404, dme-mir-263a, dme-mir-3641, dme-mir-311, dme-mir-4975, dme-mir-1013, dme-mir-33, dme-mir-8, dme-mir-4943, dme-mir-9384, dme-mir-14, dme-mir-991, dme-mir-312, dme-mir-313, dme-mir-7, dme-mir-9370, dme-mir-iab-4, dme-mir-2498, dme-mir-9369, dme-mir-974, dme-mir-4946, dme-mir-972, dme-mir-4962,
dme-mir-iab-8, dme-mir-310, dme-mir-4944, dme-mir-992, dme-mir-4949

Transcription factor: Dsp1 (Dorsal switch protein 1)
